# NCOA2 (nuclear receptor coactivator 2)

Organism: Homo sapiens
Source: ChEA3 tissue library, breast
Content: genes co-expressed with the factor in samples of this tissue

Co-expressed genes (300):
RAPGEF6, RPL31P20, MID2, RPS3P2, HS6ST3, TMPPE, AVL9, RP11-471G13.2, CYCSP42, CBL, H2AC11, CTB-179I1.3, LNX1, RP11-384B12.3, HADHAP1, RP11-305E17.4, MTND4P10, RP11-603K19.1, UQCRHP4, PEX12P1, AC016894.1, DEFB118, KRT18P58, COX6CP3, OVOL2,
RP1-154J13.2, OR52I2, COX6CP11, RP11-18M17.1, CT47B1, KRT8P50, SFTPA3P, IGKV3OR2-5, KRTAP5-3, AC079112.1, SIGLEC26P, OR6C74, PIGQP1, IGKV2-38, IGKV2-19, RP11-165D20.1, OR9I1, RP1-232L24.5, RP11-769N21.2, AC068287.1, CTD-2028E8.1, MTND4P3, PKMP4, IGHV3-76, GS1-542M4.3,
RP11-498E11.2, VN1R70P, GAPDHS, TBC1D21, MAGEB6B, RP11-552J9.11, KRTAP4-4, AC010975.2, CTD-2319I12.9, TAS2R16, PPP3R2, RP11-178C3.7, BDH2P1, RP11-564H18.1, CLDN25, CDRT15P14, RP11-583F24.4, RP11-541M12.3, KCND3, KRTAP9-4, BP-2168N6.1, TAS2R9, RP11-215C7.3, MSRB1P1, VN1R67P,
GLB1L2, OR10R1P, RP11-407A16.1, KRTAP9-9, CTD-2522B17.8, RP4-666O22.3, MROH2B, OR4L1, RP1-192P9.1, PA2G4P1, PPP2R2DP1, RP1-20N18.4, OR1Q1, OR5BB1P, AC093106.4, IGLVIV-53, OR5T1, RP11-38O23.7, RPS3AP3, AF213884.1, XCL2, MTND5P8, UBE2NP1, OR1B1, APOBEC1,
PPP1R10P1, CTD-2194F4.2, WNT4, NPBWR1, RP11-492O8.1, RP11-255A11.4, RP11-464I4.1, RP4-614C10.5, OR4F28P, RP11-10F11.4, RP13-147D17.1, PPIAL4E, SRGAP3, TRAV3, HNRNPFP1, FAM47B, ENPP7P12, KRT18P54, TAAR3P, GLDCP1, RP11-527L4.9, FAM90A23, TRIM80P, PIK3R6, RPS26P56,
SOX1, RPL7P31, NMNAT1P5, URAD, HMGN1P28, RP11-375N15.1, ARHGAP25, ART2BP, AC004006.2, LAPTM4BP1, CT47A11, AC000078.5, RP11-814M22.2, OR1L3, KNOP1P3, ZNF788P, EXOC5P1, ZWILCH, OR7L1P, IGHV3-33-2, RP11-28O3.1, KRT125P, GPRASP1, RP11-552J9.1, PHF7,
SLC25A38P1, OR10G6, RP5-967N21.2, RP13-88F20.1, AJAP1, AC087762.1, HMGB1P18, ABHD17AP6, GRAMD4P4, CH507-216K13.1, VN1R5, TRIM51BP, OR1L1, RP11-46I8.4, RP11-583F24.3, CTD-2616J11.15, EEF1DP6, RP11-147I11.1, C16orf78, S100PBP, OR2T7, RPL23AP80, RP11-747H12.1, PNPT1, RP11-321E2.5,
C2orf69P1, RP11-344N17.15, RP11-409C19.2, MYBPC2, ZNF366, SPAM1, NDUFB4P5, LRRC53, NKAIN1P1, FAM166AP5, GHC-602D8.2, OTX2, TAS2R8, CEP72, ALPI, RP11-459O16.7, IGKV2D-38, RP11-154P18.2, LKAAEAR1, PRMT8, POM121L2, PRSS50, OR2T4, RP11-445P17.5, IGHVIII-76-1,
RP11-693I21.1, RP11-369K17.2, FOXK2, AC007389.2, RAC1P5, RP11-285M22.2, ACSM5P1, CNN2P7, RP3-355L5.3, RP11-404K5.3, DEFB121, RP11-571M6.15, QTRT1, SLC9B1P1, HPCA, PCOTH, PRDX4P1, TET3, RP11-93M12.1, RP11-125A15.3, MTND4P33, RP11-552J9.9, KRTAP10-1, ASS1P10, RP11-206F17.2,
RP11-6K23.1, SLC15A5, MAB21L2, CIR1P3, AADACL4, RP13-347D8.7, CTD-2571L23.9, MRTFB, AQP7P5, FAM8A6P, RP11-159H20.3, IGKV2-18, AP000435.3, C11orf40, RIT2, ARID2, KRTAP4-12, JAKMIP1, RP11-126O22.11, MRPS21P8, RP11-301M17.1, LINC00265-2P, PRR25, ARF1P2, ELMO2P1,
AKR1B10P2, VCPIP1, RP11-126O22.2, SRD5A1P1, AC007064.29, SSU72L5, RIBC2, RP1-223D17.1, RPS26P24, L34079.2, BNIP3P20, NMNAT1P4, TECRP2, SAGE2P, AC021106.1, UBN2, AC009474.1, AC092162.2, FEM1AP3, PHC3, RP11-504E21.1, OPN1MW2, MAGEC3, NPIPB7, RP11-87N24.1,
NDUFA12P1, ARIH2P1, CTC-512J12.7, MROH5, ZNF75BP, KCNC1, OR4A41P, DGKK, RP11-294C11.3, TOP3BP1, CRYGFP, GS1-164F24.1, RP11-781E19.1, AC003958.1, KRT41P, SOX6, RP11-115N12.1, HSPA8P17, KRTAP11-1, AC004062.2, KDM3B, DMXL1, RP13-77O11.8, SSX15P, AC114812.10
